Relations of Homo sapiens FAM216A in curated interaction databases, through Pathway Commons

FAM216A interacts with FTL (BioGRID) [PMID 33961781]; HMGN1 (BioGRID) [PMID 33961781]; HNF4A (BIND) [PMID 14988562]; MAGEA10 (IntAct/BioGRID) [PMID 26186194, 26496610, 28514442, 33961781]; PIPSL (BioGRID) [PMID 33961781]; PRPS2 (BioGRID) [PMID 33961781]; S100P (BioGRID) [PMID 33961781]; TMEM74 (BioGRID) [PMID 33961781]; TTC5 (BioGRID) [PMID 33961781].